# GO0005520 insulin like growth factor binding

Organism: Rattus norvegicus
Source: miEAA, miRWalk GO mature

microRNAs (5):
- rno-miR-30c-5p
- rno-miR-378a-3p
- rno-miR-133a-3p
- rno-miR-320-3p
- rno-miR-133b-3p
